Disease: Coagulation factor measurement
Species: Homo sapiens
Database: DisGeNET, all sources
UMLS: C1167912
Class: Laboratory Procedure

Score 0.1 to 0.3 (14):
ABO F7 F10 F13A1 CFH ORM1 VWF CFHR4 MCF2L EPB41L4A CFHR5 LBH ASPM ZBTB41
